Phosphoglycerate Dehydrogenase Deficiency
Homo sapiens, DisGeNET, all sources

UMLS: C1866174
Class: Disease or Syndrome

Score 0.3 or more (1):
PHGDH

Score below 0.1, mostly text-mined (6):
- BMI1 (BMI1 proto-oncogene, polycomb ring finger)
- POU5F1 (POU class 5 homeobox 1)
- SOX2 (SRY-box transcription factor 2)
- POU5F1P3 (POU class 5 homeobox 1 pseudogene 3)
- POU5F1P4 (POU class 5 homeobox 1 pseudogene 4)
- COMMD3-BMI1 (COMMD3-BMI1 readthrough)
